# Alloxan

Organism: Homo sapiens
Source: DSigDB
Evidence: PubChem bioassay activity

Targets (5):
- USP1 (ubiquitin specific peptidase 1): Potency 89.1251 uM
- VDR (vitamin D receptor): Potency 3.1623 uM
- GAPDH (glyceraldehyde-3-phosphate dehydrogenase)
- USP2 (ubiquitin specific peptidase 2): Potency 10.0 uM
- MAPT (microtubule associated protein tau): Potency 2.5119 uM; Potency 2.8184 uM
